Set: Plastid ribosome
Species: Homo sapiens
Database: Enrichr library Jensen COMPARTMENTS
Set type: proteins located in a subcellular compartment
Resource: http://compartments.jensenlab.org/

Genes (82):
RPL21, RPS23, MT-TE, DHDDS, MT-TG, RPS16, RPS19, MT-TD, MT-CO2, SNRPA, RPL7, 5S, RPS12, RPL6, RPL11, MT-TM, MTERF4, RPS14, ABCC4, MT-TH, RBFA, EEF1A1, RPS3, CLPP, RPL36,
BAG6, RPS21, DDX21, SMARCE1, RPL32, HHEX, GADD45G, ABCC10, RPL8, RPL14, CRB1, RPL4, SHMT1, RPL5, TSFM, LRBA, RPS2, EXOSC1, KAT6B, RPL35, GSN-AS1, POLL, RIBC2, SCARNA28, TRPV4,
RPL22, MTERF1, ARG2, TMEM63C, SRL, SP100, RPS8, MATK, CR1, TFPI, YME1L1, ATP5IF1, TRS-GCT4, FH, MT-TI, YBEY, RPS18, MGAM, RPL28, RPL23A, RPL26, RPS15, PNPT1, MT-TL1, RACK1,
EIF5B, SRP54, RPL12, RPL27, CLEC3B, RPL3, IL19
